# DEAF1 (DEAF1 transcription factor)

Organism: Homo sapiens
Source: ChEA3 tissue library, muscle
Content: genes co-expressed with the factor in samples of this tissue

Co-expressed genes (300):
TCEA2, FKBP8, ZNF446, ZNF775, GPX4, TMEM129, HMG20B, MED29, ADCK2, TEX264, RANBP3, ENTREP3, MEN1, DVL2, BTBD2, ZNF282, AAMP, CDIPT, NT5C3B, B4GAT1, ENKD1, RNF167, TOR2A, GPR137, GRK6,
PPP2R1A, PIK3R2, MLST8, LHPP, MED16, PTOV1, DCTN2, JMJD8, PIGQ, TRAPPC1, ZDHHC1, ZNF444, ABHD8, DGCR2, CIZ1, GPR108, PSKH1, XAB2, PRR14, RUSC1, ZNF219, LRRC45, PUSL1, POLDIP3, NTHL1,
UBE2J2, RHBDD2, ARMC7, FLOT2, CPSF1, TRMT2A, ZDHHC12, CNOT3, SCAP, TYSND1, ZNF777, GAA, NELFB, CALM3, C8orf82, INPP5E, TARBP2, RBM42, NME3, UPF1, PRCC, PAXX, RHPN1, OTUD5, SH3GLB2,
ARF5, POLR2E, ZNF212, PPP6R1, GIT1, CCDC102A, PCSK4, TBC1D10B, SSH3, PIDD1, VPS9D1, SF3A2, MROH6, RAB11B, BRAT1, TAB1, ACBD4, ZNF503, TMEM39B, ATP6V0E2, CXXC1, ZNF653, PCED1A, TMEM259, DMKN,
FZR1, CABLES2, TMEM240, USP20, GNB2, FBRS, EMD, COASY, TSC2, SMIM1, NCAPH2, PYGO2, UBE2I, BAD, PNMA6A, SPATC1L, GPS1, SSBP4, RHBDD3, ATN1, BSG, ESS2, TP53I13, ZNF580, ETNK2,
SLC26A11, AGPAT1, BBLN, TMEM147, MVB12A, RING1, PGAP6, LRRC14, TAF6, FBF1, CEP131, MGAT4B, NOC4L, ADAMTS13, UBE2M, CBX8, RFNG, CTB-50L17.10, PKN1, RPL8, INO80E, CHERP, SCYL1, CD81, STRN4,
APBB1, TMEM115, RNF187, MTA1, KHK, PERP, DXO, CLCN7, PPP4C, COPE, PALM, FAM3A, LLGL1, CSNK1G2, ABHD17A, ATP6V0C, GLI4, AMDHD2, WBP2, TRABD, NADK, XRCC1, TRIM28, ZNF384, LRRC75B,
PTPN23, MOSPD3, AARS1, SYNGR1, NSMF, SCAF1, HSPBP1, DALRD3, AGAP3, APH1A, FAM50A, STARD3, KIFC2, MESP2, PYCR2, SBF1, UBA1, SLC25A10, TMUB1, IFT140, FAAP20, PTDSS2, GET3, NFKBIL1, TBC1D9B,
PAF1, SZRD1, IRX2-DT, SF3B2, AUP1, TSC22D4, RNF26, RAVER1, TMEM175, RBCK1, TELO2, PEX11G, SGSH, LRP3, GRINA, H1-10, PCGF2, DNAL4, CRTC1, DPP7, WIZ, B3GALT4, ARF1, ZFTRAF1, ANKRD13B,
NAA80, TSEN34, PEF1, INO80B, LSR, RNPEP, ACD, TBX2, BAP1, B3GNT8, DEF8, AXIN1, OPRL1, PGLS, BRME1, SCAMP4, ATG4B, TMEM198, TRAF7, SEPHS2, PPM1M, DTNB, OGFR, SMARCB1, ZNF821,
RNF40, MBD3, TMEM222, COQ8B, TOP3B, VAC14, RAC3, SIX5, SAMD10, INTS5, ZFYVE21, OTUB1, ABHD12, TMEM161A, STK32C, MTCH1, RP11-577H5.5, CCDC106, GDI1, CSK, SSRP1, ZNF414, KIF17, TRIM11, TPRN,
IP6K1, SENP3, FDXR, HIRA, NRSN2, OCEL1, STX10, RHOT2, CHMP1A, FGF17, NCKIPSD, HAUS7, SHKBP1, GMEB2, CCDC61, VPS26B, GRN, SIRT6, POLD1, HPS1, NUCB1, AGBL5, WDR24, PEX14, PAGR1
